GO term: tetrahydrobiopterin metabolic process
Species: Rattus norvegicus
Database: Gene Ontology annotations
Description: The chemical reactions and pathways involving tetrahydrobiopterin, the reduced form of biopterin (2-amino-4-hydroxy-6-(1,2-dihydroxypropyl)-pteridine). It functions as a hydroxylation coenzyme, e.g. in the conversion of phenylalanine to tyrosine.
Identifier: GO:0046146
Synonyms: 5,6,7,8-tetrahydrobiopterin metabolic process; tetrahydrobiopterin metabolism
Parent terms: is a diol metabolic process; is a pteridine-containing compound metabolic process
Child terms with annotated genes: tetrahydrobiopterin biosynthetic process (6)
Aspect: biological process
Evidence codes: ISO sequence orthology

Genes annotated directly (4):
- Abcc1 (ATP binding cassette subfamily C member 1): acts upstream of or within, ISO
- Gch1 (GTP cyclohydrolase 1): involved in, ISO
- Pts (6-pyruvoyl-tetrahydropterin synthase): involved in, ISO
- Spr (sepiapterin reductase): acts upstream of or within, ISO | involved in, ISO

Further genes annotated to more specific terms (3):
- Pcbd1 (pterin-4 alpha-carbinolamine dehydratase 1)
- Dhfr (dihydrofolate reductase)
- Qdpr (quinoid dihydropteridine reductase)
